# T cells, Pituitary

Organism: Mus musculus
Source: singleCellBase
Tissue: Pituitary

Markers, PMID 32515782 (1):
Foxp3

Subtypes: Regulatory T cells (Treg)
Papers: BACH2 drives quiescence and maintenance of resting Treg cells to promote homeostasis and cancer immunosuppression
